COLO704
Homo sapiens, Harmonizome dataset Achilles Cell Line Gene Essentiality Profiles

Set type: cell line
Association: gene-cell line associations by sensitivity of cell line to gene knockdown
Measurement: relative cell proliferation

Increased fitness (214):
MNAT1, ADORA3, PON2, ZNF729, SKIL, RBKS, KCNK4, ARHGAP39, CRYBB1, CSNK1G3, SP8, DDIT4, MICAL2, ARL9, MAT2B, NFYB, RPRD1A, CTSC, POU3F4, NQO2, CLEC4F, RAB40B, FAT4, ACOX3, GSK3B,
ATF2, ZNF138, PPTC7, SEPHS1, USP18, TBC1D8B, ZRANB1, INHBC, KIT, SLC18A2, NDUFC2-KCTD14, DNM2, NCS1, GK, BRD2, IL17A, ALG5, LZIC, EBP, TMED6, WT1, ZNF680, KCNH8, SPINK4, ALG1L2,
TFAP2A, TM9SF2, ERI1, ZNF525, DLG5, DNAJA3, KCNJ6, CNKSR2, ZNF599, ASMTL, ANK2, CTSE, TRIP4, AKR1A1, ANKFY1, PPT2, APPBP2, CYP8B1, ME2, MYH7, COPE, IL1RN, CD36, PRKCI, GRB10,
ALDH7A1, TUBB, ZBTB17, ADAMTS9, NFRKB, CD274, NUMB, GBA1, PDCD1, PACSIN1, APOC3, SSX2, CACNA2D3, EBAG9, SIRT1, PRB4, ATP6V1B2, CHID1, GDPD2, SRGAP3, TRIP6, ARHGAP24, PGK2, CLASP1, EEF1A1,
MAP3K11, ABHD13, TRAFD1, EHMT2, SSX2B, PRR15L, SLC39A10, SIM2, DRD3, ATP6V1D, SLC30A1, TAAR2, MTHFD2, TBX21, NTRK3, H2AC4, SIRT7, SEC23A, NOXA1, SIAE, NEUROD4, POMGNT1, MON1B, CPA2, DYRK1B,
SLC15A2, FCGR1A, PLCB2, PLSCR2, HOMER2, CCR10, H2AX, CAPS2, ADGRE1, GBA2, ZNF254, DHFR, ZNF569, ADCK1, OCM, ZNF468, ZNF200, LRP1B, RBBP6, RAB11FIP5, BMP2K, DYNLL1, CASP8, RARRES1, MUSK,
OR1S1, TLE1, TRAF1, RHPN1, ZNF845, TEAD2, OR1S2, ZNF613, CDKL1, RNF168, OR10A5, ZNF154, DEGS2, KIF20A, ZNF37A, TSPAN17, SOCS4, PIM1, MAP4K2, DELEC1, GPA33, BPGM, DNAJB11, INPP5A, DDHD2,
TESMIN, SERPINA2, RAB28, PRDM4, RNF217, KCNE2, IRAG2, RBP4, NINJ2, POU4F3, SMAD9, LAMA2, MIF, ATP6V1E2, MAPT, AK8, PEBP4, LAPTM4A, SSX1, FBLN1, KLF13, PBK, CALU, MET, IFNA13,
LPP, SPHK1, ELAC1, ZNF91, CELF3, UBC, UBE2G1, AKAP14, RIPK1, OR4K17, ETV1, GPR78, USP30, SLC2A5

Decreased fitness (236):
ZNF500, ARFGAP3, LALBA, HDAC1, TRIM48, NUP107, HSPA8, KNDC1, EIF2B5, ALAS1, KCNK10, CCL24, TCF20, KLRC2, STON1-GTF2A1L, HOXC5, TPO, TIPE2, POLR2B, PPARGC1B, SLC7A10, HSPE1-MOB4, CHRNA1, ARAP1, SON,
CCL19, SYT13, OR2AK2, IFT20, TOX2, FRAT1, SNRPA1, NEFL, INSM2, RNF24, SRSF7, ACAT2, PHACTR1, KRT28, MMP27, NUTF2, FFAR2, KRT13, DHX36, PLS3, SEC24D, PRPF38A, RARB, H2BC18, OTUD7B,
NCLN, E4F1, HOXA4, PLXNA4, CBFA2T3, CISH, MBL2, PRSS35, PTRH2, RAB3A, HSPA14, SIAH3, EGFL7, CTAGE1, ATP6V0A1, REXO2, CXCL6, ADCY7, RNPS1, PKN1, ZNF234, HIPK1, ZMYM1, ID4, POLRMT,
PIK3R1, PRDM1, CBS, SLITRK5, DNAJB4, PHB2, MAFK, CLK2, MYL4, UBQLN4, CPA6, NUB1, RASL10A, HYLS1, NECTIN3, ZNF773, MDC1, SLC10A4, ADGRG6, SUMO2, ESRRA, VIM, PGLS, IL22, PTBP3,
MAP3K15, SFXN1, RPTOR, ZNF546, GPRC5C, SRSF2, EIF4A3, USP9X, ECE1, AMELX, GREB1, GTF2A1L, AXIN2, ARID1A, NME3, RNPEP, STX12, TAS2R50, NAA10, WFDC5, SLC5A9, MED26, RPAP1, RARS1, SLC35E2B,
ARF5, TAS2R60, ALDH2, MXI1, DLG2, MCM3, DRD2, COG2, SLC34A2, NXF3, USP54, B3GNT2, MRM2, CDA, REG3A, DLST, HNRNPL, RHOT2, HELLS, NUDT13, YME1L1, RFC2, HLA-DRB4, ALDH1A1, PAX4,
NMBR, STAMBPL1, DHX38, CDK19, KAT8, H2BP1, TAF11, GAK, CCT5, SLU7, PABPN1, MAP3K8, NSMCE1, OVCA2, IL18R1, SRM, B4GALNT4, ABCB1, ODC1, UCK1, STK17A, HNRNPH1, PARP10, HSPD1, CHRFAM7A,
MFSD11, POLR2K, TSC1, PHKA1, SYT15, PLA2G2E, MAPKAPK2, APOA2, STRN4, TARDBP, PPIH, ALDH1B1, ACO1, AMDHD1, SRCAP, SLC12A3, LIPM, CRMP1, MED28, BAZ1A, EGR2, BCAR3, DPYD, SORD, PLXNA3,
ACACA, DLD, SOX9, RNF152, MEN1, COX4I1, CCNE2, SMARCA4, ZNF101, POLR2C, CTCF, AQP3, SRSF8, SLC1A5, POP5, COX6B2, EIF5A, GPN3, MEX3D, CAPN5, DCP1A, TSLP, THRA, CIB4, NAA15,
STX6, SNRPC, TPM3, ADAMDEC1, DHX8, COX6A1, WFIKKN2, SULT1A1, RAN, CWC15, KAT7
